Organism: Mus musculus
Source: Alliance of Genome Resources disease annotations
Evidence codes: IEA electronic annotation

Associated genes (1):
- Cpa6 (carboxypeptidase A6): implicated via orthology, IEA based on CPA6 (Hsa)

Disease: familial febrile seizures 11
A familial febrile seizures that has material basis in homozygous mutation in the CPA6 gene on chromosome 8p13.2.
Identifier: DOID:0111308
Synonyms: familial febrile convulsions 11; FEB11
Parent terms: is a familial febrile seizures
